Gene list: decreased cellular hemoglobin content
Species: Mus musculus (genes given as human orthologs)
Database: Harmonizome dataset MPO Gene-Phenotype Associations
Description: decrease in the mean of the red blood cell hemoglobin concentration (RBC CH) histogram, which represents the distribution of red blood cells by the amount of hemoglobin present in each individual cell independent of cell volume (Mammalian Phenotype Ontology, MP_0008956)
Link: http://www.informatics.jax.org/searches/Phat.cgi?id=MP:0008956
Set type: phenotype
Association: gene-phenotype associations from phenotyping studies of knockout mice
Measurement: association by various assays depending on phenotype

Genes (8):
- ANK1 (ankyrin 1)
- EPB41 (erythrocyte membrane protein band 4.1)
- JAK1 (Janus kinase 1)
- SLC11A2 (solute carrier family 11 member 2)
- SLC25A37 (solute carrier family 25 member 37)
- SPTA1 (spectrin alpha, erythrocytic 1)
- SPTB (spectrin beta, erythrocytic)
- TMEM14C (transmembrane protein 14C)
